Gene set: arfgap1
Organism: Homo sapiens
Source: Harmonizome dataset GeneRIF Biological Term Annotations
Set type: biological term
Association: gene-biological term associations from literature-supported statements describing functions of genes
Measurement: association by literature curation
ADP-ribosylation factor GTPase activating protein 1. The protein encoded by this gene is a GTPase-activating protein, which associates with the Golgi apparatus and which interacts with ADP-ribosylation factor 1. The encoded protein promotes hydrolysis of ADP-ribosylation factor 1-bound GTP and is required for the dissociation of coat proteins from Golgi-derived membranes and vesicles. Dissociation of the coat proteins is required for the fusion of these vesicles with target compartments. The activity of this protein is stimulated by phosphoinosides and inhibited by phosphatidylcholine. Alternative splicing results in multiple transcript variants. [provided by RefSeq, Jul 2013] (NCBI Entrez Gene Database, 55738)

Genes (4):
- ARFGAP1 (ARF GTPase activating protein 1)
- ARFGAP2 (ARF GTPase activating protein 2)
- ARFGAP3 (ARF GTPase activating protein 3)
- LRRK2 (leucine rich repeat kinase 2)
